# MP:0003722 absent ureter

Organism: Mus musculus
Source: Enrichr library MGI Mammalian Phenotype 2017
Set type: genes associated with a phenotype

Genes (15):
Axin1 Fmn1 Grem1 Ilk Ctnnbip1 Sall1 Itga8 Gdf11 Emx2 Lama5 Eya1 Gdnf Pax2 Gfra1 Lhx1
